prolactin signaling pathway
Homo sapiens, Gene Ontology annotations

The series of molecular signals initiated by the binding of the peptide hormone prolactin to its receptor on the surface of a target cell, and ending with the regulation of a downstream cellular process, e.g. transcription.

Identifier: GO:0038161
Synonyms: PRL signaling pathway; prolactin-mediated signaling pathway
Parent terms: is a hormone-mediated signaling pathway; is a cytokine-mediated signaling pathway
Aspect: biological process
Evidence codes: IDA direct assay; IEA electronic annotation; IMP mutant phenotype

Genes annotated directly (4):
- RELA (RELA proto-oncogene, NF-kB subunit): involved in, IMP (occurs in endothelial cell of umbilical vein; part of negative regulation of angiogenesis) PMID:23619365
- PRLR (prolactin receptor): involved in, IEA
- PRL (prolactin): involved in, IDA (occurs in endothelial cell of umbilical vein; part of negative regulation of angiogenesis) PMID:23619365
- IL23R (interleukin 23 receptor): involved in, IEA
